EPICHLOROHYDRIN
Homo sapiens, DSigDB

Evidence: text mining of abstracts

Genes named with it (2):
- TBX1 (T-box transcription factor 1): PMID 23987467, 21824768, 20674156, 24011255, 24727017
- F9 (coagulation factor IX): PMID 21308760, 23933241, 20402765, 21526769, 23961192, 22229736
